protein ufmylation
Drosophila melanogaster, Gene Ontology annotations

Covalent attachment of the ubiquitin-like protein UFM1 to another protein.

Identifier: GO:0071569
Parent terms: is a protein modification by small protein conjugation
Aspect: biological process
Evidence codes: IBA biological aspect of ancestor; IDA direct assay; IEA electronic annotation; IMP mutant phenotype; ISS sequence or structural similarity

Genes annotated directly (5):
- Uba5 (Ubiquitin-like activating enzyme 5): involved in, ISS; IBA
- Ddrgk1 (DDRGK domain containing 1): involved in, IMP PMID:37086384
- Ufl1 (UFM1 specific ligase 1): involved in, IMP PMID:37086384; IEA; ISS
- Ufc1 (Ubiquitin-fold modifier conjugating enzyme 1): involved in, IEA; ISS
- Ufm1 (Ubiquitin-fold modifier 1): involved in, IDA PMID:37086384; IEA
